# myotonic dystrophy type 2

Organism: Homo sapiens
Source: Alliance of Genome Resources disease annotations
Evidence codes: IAGP association of genotype and phenotype; IEA electronic annotation

A myotonic disease that is characterized by myotonia and progressive, proximal muscle wasting and weakness affecting the skeletal and smooth muscles of the neck, shoulders, elbows and hips and has material basis in the autosomal dominant inheritance of the CNBP (ZNF9) gene containing an expansion of a CCTG repeat in intron one.

Associated genes (5):
- MBNL2 (muscleblind like splicing regulator 2): implicated via orthology, IEA based on mbl (Dme)
- MBNL1 (muscleblind like splicing regulator 1): implicated via orthology, IEA based on mbl (Dme)
- MBNL3 (muscleblind like splicing regulator 3): implicated via orthology, IEA based on mbl (Dme)
- CNBP (CCHC-type zinc finger nucleic acid binding protein): implicated via orthology, IEA based on CNBP (Dme), GIS2 (Sce) | implicated, IAGP
- ZCCHC13 (zinc finger CCHC-type containing 13): implicated via orthology, IEA based on CNBP (Dme), GIS2 (Sce)

Identifier: DOID:0050759
Synonyms: proximal myotonic dystrophy; proximal myotonic myopathy; Ricker disease; Ricker syndrome
Parent terms: is a myotonic disease
